CAPN15 (Homo sapiens): relations recorded in curated interaction databases

CAPN15 interacts with CDH5 (IntAct/BioGRID) [PMID 28514442, 33961781]; COP1 (BioGRID) [PMID 37689310]; CPEB2 (BioGRID) [PMID 22157746]; CTLA4 (BioGRID) [PMID 33961781]; CUL3 (BioGRID) [PMID 35563538]; DAZAP2 (IntAct/BioGRID) [PMID 32296183]; ENTREP1 (IntAct/BioGRID) [PMID 26186194, 28514442, 33961781]; ENTREP3 (IntAct/BioGRID) [PMID 28514442]; FNDC5 (IntAct/BioGRID) [PMID 28514442, 33961781]; GRN (IntAct) [PMID 32814053]; HERPUD1 (IntAct/BioGRID) [PMID 26186194, 28514442, 33961781]; HEXB (IntAct) [PMID 32814053]; KCNE3 (BioGRID) [PMID 33961781]; LMBR1L (BioGRID) [PMID 31073040]; MARCHF4 (BioGRID) [PMID 33961781]; NEK4 (IntAct/BioGRID) [PMID 25798074]; NRSN1 (BioGRID) [PMID 33961781]; RBCK1 (IntAct/BioGRID) [PMID 30561431]; RNF126 (IntAct/BioGRID) [PMID 26186194, 28514442, 33961781]; RNF215 (BioGRID) [PMID 33961781]; RNF216 (IntAct/BioGRID) [PMID 32296183]; SOX4 (BioGRID) [PMID 25969425]; TBL1Y (IntAct/BioGRID) [PMID 28514442, 33961781]; TGM2 (BioGRID) [PMID 33961781]; TRAF2 (IntAct/BioGRID) [PMID 32296183].
CAPN15 interacts with TRIM25 (BioGRID) [PMID 29117863]; UBB (BioGRID) [PMID 33961781]; UBC (BioGRID) [PMID 28190767]; UBQLN2 (IntAct/BioGRID) [PMID 32296183, 33277362]; UNC119 (IntAct/BioGRID) [PMID 28514442, 33961781].